Factor: ELF3 (E74 like ETS transcription factor 3) (part 5 of 6)
Species: Homo sapiens
Database: GTRD 20.06
Method: at least one ChIP-seq meta-cluster of the factor in the promoter, -1000 to +100 bp from the transcription start site

Bound genes, continued:
C19orf53 MIR3945HG RGS12 RNU6ATAC39P SEC11A GABRA6 ENSG00000231328 KIF18B LOC101929566 USP28 PARP8 URM1 RASGEF1B ZBTB17 RSRC2 ADD3 KAT7 ARL8A AC073842.2 OSTF1 VRK1 LINC02915 POLG CREBBP RPL21P3
ENSG00000213297 ENSG00000229498 GTSE1 VANGL1 LRGUK DBI RPL7P37 ENSG00000231231 FBXW11 EEIG2 HINT3 RNVU1-24 MCM3 RPL21P57 AHI1 ZRANB2 AL450344.3 MED4 ENSG00000259441 CDK11A PAK2 MTCH2 FKBPL TSTD1 LSAMP
PI3 HLA-DPA1 NQO1 LOC102723413 MTX2 ATP8B1-AS1 ERICH1 TIGD1 MED18 POLN TRIM5 ENSG00000260101 KIF21A LINC01607 ENSG00000278026 DIO1 PPP1R3C COPE TRAV8-4 CAVIN3 DNAH6 SLC41A1 C22orf23 GFM1 ZFP3-DT
MIATNB PTGER4 STARD5 PIGZ SYCE3 AC124067.2 ABCA4 HNRNPA2B1 GPT2 FBXW7 RNU6-535P BCL2L2 DPY19L2P4 BCO2 NPM3 TSN ALDOC PKP4 PBK CNPY4 NEK2-DT AP001412.1 HKDC1 KIRREL1 TUBD1
ZBTB11-AS1 HLA-DMA AL033528.2 TRIP6 ENSG00000242073 NOL7 KIF23 HPS4 AC017002.1 ENSG00000224344 HMBOX1 OR10J6P LINC02454 LOC124904795 BNIP3L EIPR1 GBP1P1 CCT7 GS1-204I12.4 MTMR2 MR1 H1-4 MPDU1-AS1 CAB39L FBP1
KCTD21 ZNF575 BSN-DT CCAR2 TOR1AIP1 PROSER2-AS1 VPS28 ZNF503-AS2 UBA3 CREB3L1 ENSG00000259580 CXCL6 ENSG00000249240 ENSG00000267422 MYL6 AL354824.1 GMNN TMCC1 H3P1 RNA5SP155 AC136624.1 GLYR1 ENSG00000229792 AL138762.1 CELF4
NR2F6 LINC00939 RCHY1 RN7SL353P TCEA1 ENSG00000196826 DNAJA4 ENSG00000279488 LIF VWA8 USP14 MEMO1 CENPN PKD2 SELL S100A10 PIGX GTF3C2-AS2 ENSG00000256966 SLC1A3 NUDT2 ABCB10 DOK1 RPS15AP1 NTRAS
TCEAL8 SNORD13 GGT1 AL512380.2 ENSG00000258411 MOB3B AC005920.4 ELF1 TLE1 GTPBP1 CEP63 DLG1 RAI14 RNU6-1276P TUBB4B RPL15P20 MRPS11 WDR87 PKIB GPER1 ENSG00000108516 PLK1 FAM53B ENSG00000214646 MARCKS
COX7B KLHL21 AC074032.1 CELF1 ENSG00000252352 CPLANE2 ZNF362 ARNT2 RN7SL363P COPS6 ENSG00000253395 AC090692.1 ABCC13 ENSG00000105889 EPS15L1 ISL2 HDGF TMSB15B SNORA71E LTO1 NUP155 SMIM36 ERCC6 ENSG00000259900 ARHGEF19
ENSG00000224467 AC133552.5 ENSG00000258130 ENSG00000258677 STUB1 AKTIP FUT5 AF015720.1 HHIP HOXB-AS1 ARHGEF25 HIPK3 FBN2 MT-TM PLCD4 E2F6 PRELID3B KDELR3 SHROOM2 B4GALT6 BORCS7 KHNYN S100A13 ENSG00000224415 ENSG00000279606
ELF5 SLC10A1 CHMP2A RCCD1 AC005342.1 IGFBP3 ARRDC1 USP38-DT SRPRB SLC8A3 USP39 DIS3L SRM LOC390332 NDUFA6-DT VDAC3 LOC105369908 CCDC62 NOPCHAP1 AC244250.1 ENSG00000236352 INO80D ENSG00000268889 AL512598.1 ENSG00000205534
EGLN3 ZNF263 PALLD EHD2 BCL2L11 TIMP1 C10orf88 AL358933.1 SETMAR ENSG00000272524 HMGN1 FAM149B1 ZNF780B HLCS-AS1 ADAMTSL3 PDCD6 REPS1 EXOC7 HOXC9 ZNF273 AC048341.2 KRTAP4-8 FCGR2A PNPLA7 PRND
LRRK2 R3HDM1 DLG3-AS1 LINC02901 PML FBXO31 MRPL15 EMX1 MAP4K3-DT CCDC198 SERGEF PINK1 ENSG00000281348 ALG2 NUP88 AL049612.1 MED11 ENSG00000243694 NAF1 ADPGK CIMIP5 HJURP NDUFS4 LOC124904151 ADRA1D
ENSG00000223473 MED13L MESD ENSG00000237000 OSBPL9 ENSG00000258591 LINC02175 INTS8 SLC35B3 NUFIP2 MIR429 NRL CEACAM1 DDX27 TLR6 ZNF91 LATS1 FAM151B NONO ENSG00000225328 UBALD1 LOC124900193 RRP36 LINC03052 SMIM29
SNRPN SNORD27 TADA2B AC008764.6 SNX4 ARHGAP23 ENSG00000237021 TBC1D13 IMMT AVPR1A SENP8 CD40 GNMT DUSP1 DPRXP3 AL359711.2 IZUMO4 KIFC1 AGBL2 RPS24 C15orf62 AC008840.1 AC145124.1 EFNA4-EFNA3 ENSG00000253213
ENSG00000280152 PSMD4 ENSG00000267084 AC006974.1 LINC00485 ENSG00000239552 TMT1A RC3H2 TMEM248 MAP1LC3B ENSG00000242797 LINC02552 LNX1 APPL2 PLPP6 UBE2M RPL26L1 AP000781.1 MCU SNORD12B ZNF571 ZNF609 RNF187 PMS1 SRSF3
CCL2 NEDD1 CIITA CASP2 ZNF207 PIK3C3 DMAP1 MAFG ENSG00000272556 HEATR6 CUL9 EYA3 TOMM40 SUV39H1 U91324.1 TCTN2 PCDH10 ITGB1BP1 PCMTD2 SLC39A5 ABHD16A MAPRE3 CENATAC CPA3 CCDC90B
H2BC16P PPARGC1B CYP2T1P ENSG00000223725 PINX1 ENSG00000283224 AC040914.1 ARHGAP25 ISG20L2 LEPR GPR15LG PRDX3 AL160262.1 NDFIP2-AS1 SLC9D1 MIER2 DNMBP-AS1 LOC101929408 ENSG00000277511 RAD51-AS1 ZNF367 PRKRIP1 LINC01011 NUDT19 ATPAF1
AL163953.1 ANAPC11 ENSG00000267191 AMDHD1 DHFR2 CAAP1 PTEN ENSG00000260209 ALDH7A1 CFAP69 AADAT LOC124900380 ENSG00000212978 RNU6-739P ZFAT CRYBG1 ST3GAL2 MAPK14 ARMCX5-GPRASP2 MIP SCFD2 CBR3-AS1 ZNF691-DT AC003991.1 LRRC28
AC005828.4 PCDHGB1 SSU72 AC099811.5 LUC7L2 ENTPD2 ENSG00000258417 LOC100420540 ENSG00000271250 SIGLECL1 DNAH1 SRCIN1 GCFC2 LYPD6B FAM229B RNASE6 AC010319.3 ATP6V0A4 SH2B1 TMEM87A BPTF LOC124904631 KNOP1 ENSG00000282996 CREM
ENSG00000280233 RREB1 SLC6A9 ERLEC1 CYBA MINPP1 FBF1 CSTB CBLL1-AS1 FLJ42393 FIZ1 CST3 HNF4A-AS1 H3C4 DTYMK CABIN1 ENSG00000261645 H2BC12 PRDM1 LRRC71 ENSG00000267858 HNF1A-AS1 TRGV2 FOXO4 AC009126.1
NCK2 MAP6D1 TNNC1 LOC101928796 CCL16 CMBL TMBIM1 PITPNB ENSG00000228481 ENSG00000272967 AC079610.1 BCAS2 ENSG00000217718 GTF3C3 MIR5689HG YEATS2 ODR4 IL5 AC078962.1 CDCA4 ENSG00000257155 BUD13 ENSG00000255254 ELOVL5 AC008750.5
ATXN1 PPP1R12B ZAR1L HSD52 POLR3C ALG3 BCL2L12 SLC44A3 NBR2 NCBP2 ITPRIP TRBV8-1 MRO RPF2 GAR1 RNY1P13 ARSK 5S_rRNA EPB41 IVL RPS10-NUDT3 ENSG00000259039 LINC02731 CCDC107 DUOX1
LINC01635 ENSG00000226443 AL138966.2 ENC1 CCDC33 FIRRE CTNNA1-AS1 BCL9 ADAP2 PAX1 RGS10 EDF1 PRH1 BBS12 SNX8 ECM1 IDUA LINC00964 FNBP4 SIRT3 C2orf80 PROX1 RPL15P11 RPL21P25 FAM219B
SUPT3H ACRBP ENSG00000248092 ENSG00000267325 CRKL C9orf72 INPP5K GNPNAT1 CHMP7 SSBP3 SRP72P2 LINC02897 RAB31 ARMC6 DNALI1 PRKN CCDC117 AC011840.3 ATXN2L SMIM19 PBX4 TSLIG1 C10orf95-AS1 IGDCC3 TARS2
WNT11 ENSG00000251461 MC1R FAM20B AC025810.1 GSC ENSG00000244879 MAT2B IGF2R FGFR1 ZUP1 TMOD3 TMEM87B ARPC1A PLEKHF2 CNTN2 SBNO2 PLEKHA8P1 ERCC8 DNASE1 AC093152.1 AL117378.2 SEPHS1 ENSG00000213904 AC112907.1
ENSG00000215409 AC016738.1 SNHG8 CDCA5 GLRX SH2D2A TMC6 ENSG00000264920 VLDLR SEPTIN7P13 GH1 SUB1 CALHM2 AMN1-AS1 YAE1 KTN1 ENSG00000220204 RBM15B CTU2 TRIM33 DAZAP1 DHTKD1 ENSG00000278963 ZFP14 DNAAF9
SCN5A KIAA1143 DNLZ NEAT1 TK2 AC011363.1 SIRT5 H2BC4 ENSG00000237352 RNPC3 NIPAL2 MAPKAP1 FUOM LINC01778 NHEJ1 UQCRC2 DNAJC13 ENSG00000260493 ERAP2 MAP3K6 OTUD3 RBM18 PSMA2 NCKIPSD PART1
KLHL32 FUCA1 GPALPP1 PPM1A MCM7 CHIC1 HSD17B11 AL590705.1 SLC22A23 FOXA1 ENSG00000277599 PYGB MYL12-AS1 ENSG00000230910 RBL2 ATP5F1B ABCA17P AC023137.1 AC079447.1 PCNX2 FAM20C C3 PTPN11 SMAD3 SMAD1
HCFC2 NCF4 LASP1NB FADD DISP3 NEK5 AC093083.1 ANKRD6 FBXL9P ZBTB6 TAF7 PSMB7 ZDHHC14 AK6 AL355076.2 MIR194-2HG C4orf33 CWC15 SEMA4B PLCXD2 ENSG00000272916 VNN3P ENSG00000230051 ERCC6L2 TRAPPC12
NIPA1 LFNG FBXO8 SWAP70 RNU6-1105P AL592295.4 LINC02846 MRTFB GATA3 GIRGL KLHDC4 NINJ2-AS1 WIPF1 MINDY4 ADH6 SHKBP1 PNISR ENSG00000256379 STAG1 ANKRA2 H1-1 ENSG00000228043 LINC00506 KCNS3 CD320
ENSG00000235159 EGFR-AS1 AC007601.2 TRA2B CIP2A MAP4K2 SNHG15 DUSP19 KMO MRM1 PARP3 SMAD5 RAD51C ABI1 SPATA33 ACSL6 CABLES2 AL139120.1 ZC3H12C OTUD6B-AS1 RNU1-77P LOC101929657 INCENP RABGGTB TLE4
TMEM65 MPST SEMA6A AC006947.1 EXOSC5 FERMT2 CDC26 GBP1 ZNF709 CCDC141 LINC00543 VAC14 ITPR2 ACAD10 LINC01278 NAA60 PHKB FAM32A ENSG00000251161 DPRXP2 HRCT1 ANKHD1 RABGAP1L-AS1 LITAFD CHD5
CTIF RPL36 TMED2 DENND6B LOC124909425 KRTAP5-5 RBAK-RBAKDN TMLHE PNN-AS1 FJX1 SLAIN2 RBM19 PCED1B UPF3A WFS1 CASP4LP F10 DDHD1 NGDN MCEMP1 LOC102723305 SNORA14B ENSG00000266904 ANKRD22 COL4A5
BICRA DDX24 AC067751.1 LINC01409 RPRM POLR1E LGALS3BP ENSG00000268173 ENSG00000256646 SERPINA13P CNKSR3 AP003393.1 LOC124907890 Metazoa_SRP ENSG00000237054 SRA1 CTH KAAG1 ID3 ENSG00000259164 AL121672.3 TVP23B ENSG00000228323 ARHGAP26 CXCL1
TBCB SLC13A5 LOC124902860 KIF25 TFDP1 AL162274.1 SNTB2 ENSG00000254692 S100PBP SPOCK1 CNN3 JAK1 LINC01932 VPS50 PRKACA COPA LINC01145 MOCS1 FAM3D LHX9 GTF2IP4 PAIP1 TPBG KLRD1 IFIT1
TMT1B CLDND2 SACS PSMD8 ANKRD31 C5AR1 AL353771.1 MIR6828 ENSG00000230295 ABCB4 TRAJ10 PRKD2 ENSG00000232807 ZFHX3-AS1 LINC02889 AC005785.1 EGOT POP5 ENSG00000223653 ARL16 AL356441.1 LINC01116 MYBPHL DHX8 MOSPD3
ENSG00000245694 SLC30A6-DT ABI3BP DHRS13 IRX5 ENSG00000277694 ENSG00000226652 DSG2 AL355097.1 DNAJC7 EPHA5-AS1 ENSG00000234961 AC068987.2 ABCC1 VTRNA1-2 RRP1 SRP54 CHMP3 CTNNA3 COLEC10 ENSG00000233272 ENSG00000280139 RGS4 BLOC1S2 ALOX12P2
ENSG00000278863 EIF3J ZBED1 MRPL46 AC008539.1 CFAP251 TRMT2B DNAAF19 FTH1 ENSG00000120709 MARK2 H2AC21 CTC1 ENSG00000163602 JUN ENSG00000260498 ENSG00000264093 ENSG00000275103 CNDP2 NDUFA10 EGR2 PLEKHB1 GSTA4 HMGN5 HEXB
TBXAS1 RPL21P18 RETREG3 GADD45B CHURC1 MIR4302 EVA1B PEX5 PLEKHH2 PPIE ABHD17B TCN2 FDFT1 LINC01152 ZSCAN9 ENSG00000216331 WDR20 PPP1R14C CCDC74A ADCY6-DT AC084864.1 TIMMDC1 SNORD43 THAP9-AS1 ENSG00000227036
ZFYVE27 NPLOC4 CDK1 HDAC3 GASK1B-AS1 SLC9A1 PEG10 PRIMPOL UPP2 AC023310.4 TNFRSF1A STOX1 DDAH1 CCDC186 SCAP DCTN2 TBC1D4 G2E3-AS1 ZNF215 ATP2A2 LOC100419046 NELFE AL136115.1 AHSA2P ENO3
CST9 BACH2 ENSG00000227946 PHLDB3 AC092130.1 L3HYPDH ENSG00000275944 RERGL LOC101928893 C9 LETMD1 DNAJC17 TRDD3 RPL23AP79 ENSG00000233529 CACNB4 ETS1-AS1 DNAAF10 HPR GALNT18-AS1 AKAP3 LINC02984 BCL2 PTPN22 ADCY6
CSNK1G2 LMOD1 RNU7-136P CCDC102A MAP2K5 ZNF224 KCTD8 TMPRSS3 ENSG00000239445 NOXO1 ENSG00000245958 RNF130 AC005144.1 KLHL7 XPO7 BTBD1 AVPI1 SLFN11 SLC35G2 AC108134.2 RNPS1 CLASP2 HELZ2 CHRNB1 RBMS1
AC134772.1 ATOH1 TMEM35B BTG2-DT NKRF TUBB2B MATN3 LINC02722 RPS12 H3C10 AC120024.1 ZNF18 PDCD7 CRTC1 AJ009632.2 TMEM147-AS1 FBXO48 ENSG00000271727 AC122710.2 H4C1 RIMOC1 ZMYND8 HMGA2 SPIN1 HIVEP3
BANF1 OPA1-AS1 MICALL1 PABIR2 BIRC3 ARAP1 SULT1C2 ZNF148 SEC62 KCNK6 LOC93429 SLC20A1 SELENOI NCBP1 ACTL6B ZDHHC23 FAM241A ABCC3 CS ANTXR2 FBXL5 SGO1 CD70 ENSG00000260219 MISFA
SOX21-AS1 PCOLCE HPN LINC00863 ENSG00000269580 TRMT61B JTB-DT SMG7 PECR CDK4 AL035420.3 PPP3R1 TMEM97 MPZL3 TEPSIN UFSP1 SBDSP1 ACIN1 FIS1 ZBTB35 ENSG00000246889 SMAD2 AL161668.4 CYSRT1 CHMP1B
LINC01820 CASC11 MPPE1 snoZ196 RALB DOCK8 SWI5 RNVU1-3 AC111170.1 ADIPOR2 MT-TH UBXN1 IGLV3-19 NME2 PM20D1 FBXO21 RFFL BTLA ENSG00000280212 GEMIN5 ENSG00000271631 STXBP5 TKFC RBM47 MAP3K19
COPS8 SRI SLIRP-OT1 PSD3 DAO JAK2 HIST2H3PS2 CTXN2 AC015802.5 AC022498.1 TOR1A TNFAIP3 SPATA4 ZNF589 INTS13 PCSK4 FGD4 LHFPL4 CD276 HLF COQ9 MGAT1 TRAPPC3 POFUT3 G3BP2
SYNJ2BP-COX16 INSIG1 NRIP3 ENSG00000254732 NBR1 SLC2A4RG ZNHIT6 CASTOR2 CYP2R1 PPP2R5B KRR1 HMCN1 HENMT1 LIMS1 RAPGEF2 OGG1 ENSG00000273432 COMMD2 ENSG00000225914 LINC02024 SFXN3 PISD ENSG00000280303 FAM76A AL355472.2
CASC3 ENSG00000257433 SSTR1 CHRNA4 ITGAV IRX3 TET1 SLC1A6 MIR132 AL354919.2 CYB561A3 ENSG00000260650 MIMT1 ZNF319 SRGAP1 SPTBN4 ATR MYO1B SCFD1 ZBTB20 OTUD5 C12orf76 PPP1R35-AS1 RBMS3-AS3 APEX1
DDX19A-DT PPP3CB-AS1 STT3B LINC01339 TRAF2 MTF2 CCL28 ATP5PF SLC38A4 GCOM1 ENSG00000279601 LZTR1 LUADT1 NECAB3 CHMP1A RPSAP1 AL645608.8 STIP1 APOL6 ENSG00000283446 KBTBD8 TNFAIP1 MUS81 FOLR2 SDF2L1
TONSL LOC101928008 ENSG00000224769 ZNF335 AC023302.1 PHYKPL AC011500.3 SLC35A1 DNPEP-AS1 DDOST GPAA1 PEG3 PRAF2 DHX36 CROCCP3 ZNF547 XPO5 ENSG00000223910 RNF126 ENSG00000236445 USP48 ENSG00000266013 RELCH CPSF4L YIPF4
CYP1A1 ENSG00000272502 TRAF1 PARL ENSG00000223791 IVNS1ABP ENSG00000240790 RCC2 STX2 IGSF9B AC007375.3 ENSG00000257808 TTC23L-AS1 NDUFS2 ARHGAP21 ENSG00000241690 BAIAP2L1 CPM EBAG9 SHBG Z97192.1 TUFT1 SLC66A2 COPB1 PPP1R42
CLDN4 FAM3A ENSG00000275674 WDR25 EFHB LINC01234 JMJD1C MCM8-AS1 AC005759.1 ATF1 VSNL1 METTL3 PRANCR TRIM44 ENSG00000255236 R3HDML-AS1 ASB2 VPS11 SRPK1 LINC03043 RPA1 ENSG00000259319 ATP1A1 KLHL29 GHDC
MIR4434 C6orf136 BRINP2 ENSG00000266304 GLCE EVA1A-AS LINC01322 UBR2 ENSG00000259084 AMDHD2 EMP2 MIR587 N4BP2L1 ENSG00000226445 SPAG16 LINC02259 CDC42EP3 KDM7A-DT ZEB1-AS1 AZI2 PRR27 ENSG00000279368 DHX9 ATP5IF1 EDEM3
ERG FXYD3 MT-ND2 ENSG00000275198 MCRS1 HTR5A ENSG00000270347 EHD1 PSG11 RELN PFDN4 ENSG00000249898 EIF4A2 RNU4-83P LOC730668 CFAP53 ECI2 ENSG00000145979 AL353651.1 SOBP SMPD1 SMG7-AS1 STXBP5L EIF5A2 PAXIP1-DT
Z97205.1 LDB1 SNORD26 IQANK1 ERCC4 SHOC1 RABAC1 INTS10 ENSG00000260735 MAGI1-IT1 ENSG00000243024 SKIDA1 RPL36A KALRN PRKAG2-AS2 CIAPIN1 RPL7L1 SP6 MAP3K7CL CDH23 DDX21 ENSG00000253380 CATSPER1 ZNF282 AC093865.1
LINC02985 P2RY8 PRDM8 FAM162A IDNK SLC7A8 RHEBL1 C3orf52 ENSG00000258048 KRT40 MT-TK CCDC8 TBX6 PSMD10 ENSG00000163156 TPM3 MIR4425 ERVK3-1 LY6E NT5C3B CALCOCO2 OR11G1P ENSG00000267047 LINC00937 ROMO1
HINT2 ENSG00000259984 MFAP1 TTC22 AL139383.1 IPPK GOSR1 DUSP5 TRAPPC6A LOC101926907 ENSG00000236318 ARHGEF10 HSF2 TRAFD1 TUBA4B GPATCH11 GORASP1 SCN2A FAM21EP BTN2A2 ADORA1 LCK HCCS CFAP263 LOC105370921
ENSG00000282804 SNORD1C MDK ENSG00000250622 FAM151B-DT CHST8 CIB1 KIRREL3 DUSP23 ENSG00000235501 SNORD114-12 H2AC11 ENSG00000258790 GBP2 RPS20P28 HDAC4 REL-DT ENSG00000274864 OSBPL11 SETD2 SMC3 MRPL20-AS1 CPLANE1 MIR4487 HEXA
ERH ERFE SLBP MIR596 ZNF343 AL161772.1 SERPINE1 TMEM165 ENSG00000268364 ACAT2 LUCAT1 CES1 ELP6 AC004233.1 RNU6-323P SNAP47 STX16-NPEPL1 ENSG00000258539 ZMAT1 ACE2 TSPAN31 NOTUM LINC02733 SCARF1 ENSG00000261054
CDHR3 NAALAD2 ADAM15 AP000944.1 VPS25 ENSG00000279069 ALYREF IL10RB WDR89 PFKFB4 CYB5R1 RFC2 POGLUT3 PXYLP1 Z93241.1 NXPE3 ZNF17 FAM193B TPD52 PIK3CD STRADB CHMP1B2P UBE2V1P4 MIR942 ALKBH2
ZNF689 ID1 CDT1 GPX8 GVINP1 ENSG00000148362 CRISPLD2 ENSG00000270069 SSNA1 SELENOF SRSF9 AC092265.1 ACP1 OGDH CRELD1 ENSG00000280916 PON2 CEP85L GPS1 FOXO1 HERC1 ANTXR1 DEK SPINK5 HDAC9
ENSG00000234569 PYCR1 ENSG00000256591 MUC1 MYCL-AS1 NEDD8-MDP1 BRIX1 INO80E ENSG00000269139 SNRNP40 ARHGEF11 BCDIN3D-AS1 RBBP8NL IDH1-AS1 VWC2L ENSG00000268643 B3GNT3 ENSG00000257287 ZNF189 ENSG00000271399 C1orf56 MTND3P16 MIR6508 GLMP CDK5R1
KDM2B TADA3 PRLR DNAH14 CACNG6 ICAM2 AC004691.1 EGILA USP9X GLYATL1 GLP1R PIP GMEB2 GPR39 B3GALT5 COMT CUL5 VPS33B SEL1L3 UBE2F-SCLY GLT8D2 INTS3 FLCN ENSG00000229120 GSTO2
TEX14 PAM16 KRTAP2-3 ENSG00000256164 ZFP36L1 EDEM2 AC008759.3 MFSD2B MIR3663 MYL11 ANXA13 TMED6 ENSG00000279988 TAF5 PER3 FOXD3 DNAJC27-AS1 ENSG00000277072 NRDC FAM178B STRN3 BAIAP2 CRTC3 TRAPPC5 HGSNAT
STUM LINC00851 OTOP2 SCP2 MIMS2 COL8A1 ENSG00000228056 CSTF3-DT CCDC157 FYRD1 U2SURP PMPCB APOE CACNA1G-AS1 H4C2 ENSG00000229401 WEE1 ENSG00000263013 GBP5 NLRP12 RASSF10 EXOSC4 CERKL ZSCAN21 PLCD3
IFNB1 ENSG00000244036 OXA1L MAGED1 ENSG00000227540 SPATA13 RAB3C PYROXD1 LHFPL5 XKR6 THAP6 VAPA ADAMTS15 POR KILH FOXG1 GDI1 STRIP2 RBM8A GCNT1 PPM1B LYPD5 AL390719.2 ENSG00000235513 SMAD3-AS1
PDS5B SCARNA16 FKBP10 CHCT1 ATAD3A RBX1 CFAP298 BMPR2 ART5 CCZ1B SCN4B IBA57-DT AP1AR MDFIC ZKSCAN2-DT EMILIN2 NUDT9 GOSR2 FYN RMDN3 ELAC1 NOD2 CBX6 ECI2-DT FUBP3
PEX5L TUBE1 GLRA1 CXCL5 MT-TI ENSG00000204183 RERG-AS1 SPNS3 SMARCE1 NDRG3 SGK2 MUC3A RRBP1 PHF6 OCLN RAP1GAP2 ZNF213 INHA POU2AF1 GIMAP2 XRN2 ENSG00000215110 TMEM9B DAXX SNU13
GPR108 FCHSD2 NAPB AP001160.2 PABPC1 SART3 APMAP ENSG00000228737 RASAL2-AS1 RFX2-AS1 AC092807.3 CXCL3 SCNN1A TTK ENSG00000269038 GABPB1 AC120498.9 ENSG00000233780 RNU6-107P ZNF431 ENSG00000228620 SIRPB2 FLAD1 PHACTR2 B4GAT1
EDEM1 DENND5B-AS1 POLE4 SHARPIN ANKRD13C-DT TAF13 RASSF6 ENSG00000248288 ENSG00000145075 SP2 VPS45 IL6 ITGB3BP ENSG00000226200 MSL2 PRCD LINC02273 CCND3 SCGB1A1 AP001107.3 ADAM22 FOXA3 NARF-AS2 RANBP10 GALNT2
ENSG00000225730 HR RPSA RAC3 CCL15 LINC02356 AL353708.1 EPS8L2 LINC01276 DCPS SLC35E2B MFF TMEM230 AC084018.1 SQOR MSL1 ENSG00000205361 HSPA6 LOC101929270 ENSG00000255234 RPP38 DCP1B LAMP1 SGTA SNORD48
ALDH9A1 ENSG00000255992 GRM1 NDUFA5 ENSG00000261832 AC022916.1 NAP1L1 ENSG00000272647 CAD AC007834.1 NEDD8 PFKP PSAP RAB11B-AS1 AC090409.1 MCM9 CRYL1 RNF121 SLC12A5-AS1 ENSG00000241907 MSI2 CFAP299 MIR5589 AL392023.2 RNF157
NFIA LOC101928450 MIR378D2HG ATP23 ZBTB25 TMEM120A AC138932.2 SPATS2 AMD1 RPL9 CDPF1 AFG2B RNF40 DUS3L ENSG00000064489 CATSPER4 PACRG-AS1 BEST1 RCC1 BPI METAP1 PIERCE2 CSTPP1 GORAB ITFG2-AS1
VIP CCDC63 ALG11 ZNF615 MAP4 PGAP1 NFIB ENSG00000263369 MORC3 SPART-AS1 AC015813.4 LINC03053 LINC02880 GIN1 ENSG00000226220 CHORDC1 WDR74 CCNB1IP1 SNORA16A AC010761.6 SNX17 MIR7854 NAGPA ENSG00000278144 PDE6D
RPH3AL OTUD4 ACTR3 C1QTNF1 NUDT8 NDUFAF1 PI4KA TMEM222 TMA7B PPP1R18 MBNL2 SYNDIG1L TP63 AC003988.1 CPO TELO2 TCTN3 ZNF112 DENND11 ARL2 FARP2 AC073283.2 ALKBH1 ACAD9 ANKRD27
CDK13 YIPF3 SLC13A3 LINC01331 SPHK1 PNMT ONECUT1 PPP2R5E AC078802.1 DCUN1D2 RTN4IP1 PCBP1 AC064801.1 RAB34 NUP210 PKLR ENSG00000196741 LINC00501 CCNO-DT COL9A2 ENSG00000235021 ADAM11 DNAJC18 GSK3B-DT TBCD
ENSG00000124593 ENSG00000181135 COG8 OR2G6 CHD3 PTPN21 AL031663.3 METAP1D VKORC1 RB1CC1 CDC37L1 GP2 RN7SL3 LINC03146 SPOCD1 PAXIP1 GPA33 ENSG00000269998 SCAMP4 ZNF713 EPB41L1 SLC43A2 BX284668.6 ROS1 RNF43
ZNF248 NOL11 ENSG00000246263 PABPC4 AMOTL2 ENSG00000257126 ENO1 FRG1HP CKAP2 BZW2 ENSG00000279056 GID4 PNPO ARAF TRBV13 PTCD1 TRNP1 TOMM20L GARIN5A MIR574 RPS19 MIR100HG ENSG00000234233 FRMD6 PAN3
IL1R2 RPPH1 ENSG00000271380 ENSG00000232903 ENSG00000246898 TCEAL9 ASPH ENSG00000255045 GSTCD RAPGEF1 HGH1 LOC100131496 LINC01586 MAP7D2 DENND1B SGMS2 C1orf116 ENSG00000218363 ENSG00000280232 EZH1 CEP290 SCGN HPS5 AC114956.3 GBP3
PBX1 ICE1 UGT2B10 ANP32B SPRTN RN7SL45P PHETA1 PCBD2 ENSG00000257818 PKIA WDR38 DNAJA3 SHQ1 AP006295.1 NDUFAB1 DNPEP VPS8 RNF186 SDHD TGM7 ZNF438 PRKDC SRD5A3 MIR5087 ARFGAP1
PLEKHO2 ZNF598 TM4SF18 HIRA OXA1L-DT UBTD1 LINC00886 NR3C1 PPP1R16A LINC01686 TNFAIP2 TRIP12 RAB3D PSMC5 DHX32 ASPHD2 ENSG00000272994 ENSG00000249996 FAM8A1 AL122125.1 ENSG00000233473 PSMB6 UNC50 TENT5A WDFY2
CIMIP6 DENND1A NHSL3 SETD9 ENSG00000272525 ARF1 ZNF565 ADAM28 CYP2U1 LRRC7 CYP3A5 TENT5C-DT CT75 AC100791.1 LRRC37A6P PARAIL ATP6V1G2 FAM217B ABCC5-AS1 PRR15 ENSG00000257341 VPS53 CORO1C PHLDA3 EDARADD
AC015813.1 LPIN1 HCAR3 ENSG00000240429 ENSG00000171570 PEX13 LINC01350 RMC1 HSPB6 KLF13 TTC31 CCDC93 NIFK ITGA6 SLC25A13 TMEM179 IGFBP4 SEL1L ENSG00000249967 MDP1 ENSG00000258955 WIZ WDR77 TIPE1 SOX5
AL355870.1 MED28 CEPT1 AL359258.2 IFI44 RIPK4 ZNF32 AP003119.3 MAST2 MIR676 NAP1L4 AP5M1 CFAP95-DT CDIN1 GNA15-DT PLK2 ENSG00000159239 MYT1L UTP6 AC016933.1 METRNL GRHL1 NFKB1 R3HDM2-DT ZNF436-AS1
PLEK2 HPSE SAA4 AP000936.1 NWD1 UAP1 MIR3613 SLC35D2 CCDC136 VTA1 ALG1L3P EN2-DT GPC4 GBA1LP SEMA3B BCAR1 SGCE KCTD7 RNF6 MST1 AL162595.2 PYM1 RANBP9 MIR4505 ITIH3
AASDHPPT AP3M2 AC025539.1 COMMD1 KNTC1 PAPPA ARMC10 CD38 ENSG00000279114 ZNF639 COA4 SCAND3-AS1 PHLPP1 PCDH9 ZSCAN20 MC4R CCDC71 GNAT2 MIR4736 FRMD3 ITPKA MBTD1 EPHX1 LRRC23 METTL17
NCR3LG1 TLDC2 POT1 SNORD5 UPF3B NBEAL1 MYL5 NEK10 BEX3 LINC01812 PSMD14 BOP1 BTBD10 NEURL1-AS1 PMVK SUSD6 LY75-CD302 SLC25A20 AC007663.3 LINC00972 LRPPRC TLK1 PDE5A SFTPA2 TFEC
CSE1L-DT IFT56 GAPDHP22 YBX1 LINC01843 ANKS6 RNU6-564P PIR OSBPL3 ENSG00000266955 SOD2 DOCK9 DRAP1 FMNL1 PIK3CD-AS2 COLGALT1 ENSG00000283234 STPG1 AL355482.1 ENSG00000177738 H1-2 SLC35H1 WDR31 RN7SL688P FBXL2
HACD2 LINC01143 RNA5SP456 FZD10-AS1 MRPS34 GRN RNF185 COL18A1 TAX1BP1-AS1 ARL5A ASB9 LEF1 SNORA60 AL031767.1 ENSG00000269516 RTN4RL1 POFUT1 VPS13D LDLR ENSG00000231207 MTNAP1 AC012313.9 FLJ13224 MT-TV UBE2J2
ENSG00000281808 RPIA AC004771.3 ENSG00000259595 YTHDC2 ENSG00000240063 MYO9B CCDC28A-AS1 GPR161 SMYD5 CDC42EP5 AGGF1 AL034349.1 ENSG00000176700 MTND4LP16 FAT1 NCAPD3 ENSG00000261423 LOC124901619 TUT1 AL109614.1 EPB41L4B LOC105372165 CBX2 LARP1B
INSYN2B NME7 H6PD CFAP221 PIK3C2A AC062015.1 PDP1 MTPAP TMIGD3 RCAN2 RNASEK COPS7B RSPH4A PRPF8 CDK11B PRKCSH SPATA20 RMND5B ZNF490 KMT2B BTC TMC8 AC009570.1 ENSG00000224535 UBQLN4
IMMP1L POLR2F-AS1 MYEOV MIR22HG SLCO5A1-AS1 ENSG00000230731 CUL1 EN2 MRPL53 CLASP1 ENSG00000227710 GGNBP2 LOC105370103 ENSG00000200385 UBIAD1 TIPIN FLNC FGF7 ENSG00000260914 SLC35A4 RAB5C ENO4 LOC124903587 MED22 AP4B1
PUSL1 RPA3 LRG1 ARMCX3 MIR4449 CCDC196 KLRG1 HCG27 LINC03099 MT-CYB ZNF614 BTN1A1 CCDC191 CCNT2 DUS1L ENSG00000258285 TSTD2 PELI1 RPL4P6 ENSG00000225671 TJP3 LOC124904695 GSN ELAC2 MIR4774
IL1RAP ZNF75D PLXND1 MBOAT1 RPGR TM2D3 C7orf25 VPS41 TMEM63C CHPT1 HNRNPUL2-BSCL2 VASN ENSG00000231265 WWC2 ARL11 ANKEF1 POU2F1 ENSG00000253553 B4GALNT1 HMGCL ENSG00000237298 CACTIN AHNAK UGCG FGL1
SNHG4 AMER3 SMARCD1 MIR4665 AC022511.1 DACH1 BRMS1L ABCC2 AL137071.1 EOGT NIPSNAP1 KIAA0930 TACO1 ENSG00000268750 ENSG00000250678 GMPPA LOC101927557 EIF2AK2 CCR10 RNU6-244P CHD9 CERCAM LRR1 LINC02209 ENSG00000283299
DHRS7 LOC101928596 DENND6A NDUFV3 RNU6-7 ATG16L2 PRRC2C PTPRR AC091965.1 SERPINB6 LINC02742 ENSG00000231881 RNF41 RRP9 SYNE1 EMP3 ENSG00000230647 FRMD4B APOA2 SPATA24 ENSG00000233868 KRTAP5-7 SNUPN CHST7 IFI27
RRN3P1 CENPF CCNC ABCC5 TGFBR2 AC078962.3 RPS20P23 ENSG00000236269 SH3PXD2A-AS1 MT-CO3 TTLL11 KHDRBS1 BRD9 SLC26A11 GJC2 LOC102724220 ENSG00000273025 CHERP ABHD14B CAND1 GFAP RPTOR AC019349.1 ENSG00000215296 IP6K1
ABCD2 LINC02987 GPX1 ENSG00000255188 MAMDC2 TFF3 FRMD5 ARFGAP2 RIN1 PPP1R8 FITM2 AC135048.3 ZNF394 DYNLL1P6 MS4A6A PLIN2 EXO1 SDHAF3 MIR4435-2HG RPL36AL MIR6790 SNX3 TM7SF2 CYTH1 CFAP46
SIGIRR EMG1-1 ENSG00000267685 SYNGAP1 ANKIB1 ENSG00000279588 HDDC3 GPBP1 MCMBP PEX19 ZNF765 CPQ BRIP1 ENSG00000224063 S100Z HSPA8 COQ8B MYLIP ENSG00000273269 IMP3 TTC1 PIWIL2 AC007405.3 SLC26A2 NSG2
NFE2L1-DT BRD4 ZFP30 ENSG00000215790 MAP1LC3A TMEM234 METTL14 KAT6A TAP2 ATP8B2 RPE65 ENSG00000272145 EYS PRKCG MARCHF6-DT HSD11B1-AS1 SDHC TH LINC02275 EFL1 FKBP3 ENSG00000267334 RNU7-54P PLEKHJ1 UBL5
AL050402.1 NAA30 AP005137.2 ZNRF3-AS1 BICD2 SEPTIN1 AC007780.1 DHRS2 RPL10A LRRIQ3 SLC10A7 RNU4-2 ITSN1 ARSF TXNRD1 RNU6-450P CISH LIMK2 ZNF384 SPHK2 PIAS1 ENSG00000259115 FOXQ1 VCPIP1 GAK
ZNF514 AC142472.1 SKP1 LOC105370532 MSANTD4 DCBLD2 MACROD2 SRP14-DT DNASE1L1 PPFIA3 RITA1 AC022146.2 FILIP1L MIR3912 WWC1 PAH CFAP92 DPY19L3-DT CCDC91 AL513314.1 RAPGEFL1 ENSG00000257355 SPRED1 COX19 BAP1
SNX33 OSGIN2 EVL ENSG00000250488 WDR76 BNIP3 LAMTOR5 ENSG00000248275 SPMIP6 AC024610.2 ZNF528-AS1 DNAJC8 ENSG00000269095 MIR300 RPS11 FBXO33 HTD2 ZNG1F GFOD2 KRT17 RPS27A ENSG00000226074 DUSP22 RAB26 SP1
ENSG00000235084 MAP1LC3C ENSG00000237863 LOC124901355 CSTF2 SLC29A1 TENT5B TULP1 ZNF546 TMEM203 MIR4482 ALB NDUFC2 ENSG00000270316 ENSG00000197099 GFM2 MTUS1-DT ENSG00000266929 ANKRD36 PPP4R2 SNORD114-28 TRDD2 LRPAP1 CLPP RPL7L1P8
LAPTM4B AL160408.2 YRDC SACK1D CLDN16 HOXC10 IL6-AS1 AC104232.2 TIMM22 AP4M1 PCDHA7 ENSG00000260641 DIPK1A ODAD4 ABHD17C CD99 BDKRB1 RAB11FIP2 CCNO ENSG00000179101 DEGS2 TTLL10 THSD1 TMPRSS11E MED23
LSP1 TMEM167B LARP7 POLR2G ENSG00000229922 PHACTR4 ENSG00000248278 LEKR1 RAC1 CCN5 LOC124900883 RALA VTN PCDHAC2 USP7 RNU6-112P ENSG00000264057 UBE2B PRPF31 AC118553.1 KIAA2013 ENSG00000255517 LMO2 SHROOM3 AF124730.1
PCIF1 MIR2276 LOC102724019 UNC5CL PCOLCE-AS1 ETHE1 HNF4G PLPP5 IER2 PPP2CB ENSG00000279233 ENSG00000283064 WWP1-AS1 JRKL CHPF CIDEC ZNF48 CIT ZNF724 RAB13 MRNIP-DT MGAT5B AC108136.1 ENSG00000214546 TXN2
PFN2 EEF1A1P23 NME4 TNFRSF21 CCDC9 ADD3-AS1 TMEM182 TP53I3 PRSS36 ENSG00000260549 SAXO5 ZNF772 TOM1L1 KLHL6 TBC1D15 CYP4V2 ENSG00000253633 FMC1 MRPS27 NHSL1 ZNF350 TBC1D9-AS1 SERINC5 SNORD3J ABHD3
FRG1CP RXFP3 SNORD104 RPS16P2 IRF1 ZNF341-AS1 ADPRS DNAJB2 SLC25A35 AC114489.1 RNF17 GTPBP4 GLUD1P3 CNTRL NPM1 FKBP9P1 EHD3 CDH13-AS2 VBP1 DDIT4-AS1 LRRC49 OS9 ERVFRD-1 B4GALT4 ENSG00000226435
ENSG00000229862 AC114271.1 TUBGCP2 RPL21P42 SPIDR EOLA1-DT NMRK1 GTF2A2 SGMS1 ANGPTL2 MRPL43 CCS EPDR1 ENSG00000225760 SMPD3 FGD3 FOXN2 POFUT4 MIR4317 ENSG00000279446 ENSG00000236617 LINC03033 INAVA MRPS25 FLYWCH1
MTUS1 ENSG00000214999 ENSG00000269590 ENSG00000259338 NPHP4 ASPSCR1 RDH10 ANKRD11 ZC3H13 UGDH RNF19B NELFB WNT7A TMEM150B UBAC2-AS1 HIF1A ENSG00000264300 TAX1BP1 CLDN15 ZC3H11D NEIL2 ENSG00000145391 CBX8 ZNF555 SPATA6L
ENSG00000241362 PDK3 STK24 PARPBP GSTM3 SCO1 TMEM208 AC026780.2 COX7A2 KRT18P64 ALG1L2 MIIP PRKCI TMPOP2 SLC25A16 AKAP13 MAP3K13 ENSG00000280040 ATPSCKMT ESF1 RPL29 RAB11FIP3 CPSF3 DAPK2 RRN3
LOC124900217 LPCAT4 ENSG00000269954 AL035701.1 KPNA4 NFYC SLC25A11 SMARCA2 IL34 SLCO2B1 IER5L FAM86HP SOWAHA HOGA1 TRAV26-1 AL049796.1 MIR3679 KDM5C PMS2P3 NUDT22 SFXN5 ENSG00000260475 LNCOC1 ADARB1 ENSG00000235189
AUNIP ANKRD54 SLC60A1 SPC24 C4BPB PCP4 DCAF15 STXBP6 ENSG00000226193 SYP KCTD6 ATP6V0A1 LOC105372705 ENSG00000225978 LINC02725 MMD TACC1 C6orf141 SERPINA3 UICLM AP001025.1 ENSG00000229167 RAP1GAP2-AS1 CCDC14 LINC00528
TRGV9 RAP2A S100A6 ENSG00000228432 SGK3 ZNF530 RNA5SP122 COPS9 SMYD2 ENSG00000254727 ZNF649 NBPF25P KIAA1614 AP000777.2 GABRP CA5A GINS1 DPH1 RELA NSMCE1 SLC25A12 SRRM2-AS1 ENSG00000235200 RAMAC DAPP1
TAF1A-AS1 DMXL2 CT62 GBP6 SLC39A7 PDHX DHX15 CFB PAFAH1B3 BAZ1A PPBP KRTAP4-7 ZFYVE19 SAT1 ZNF680 PRCP AC023389.1 SLC4A11 CDKN1B KCNJ3 SERAC1 LBX2 RAPGEF6 CIDEB SPOCK2
PPP1R10 AASDH STX1A ENSG00000260729 LGALS3 TRAM1 AC008395.1 LINC02018 EFHD2 PANK1 AC004156.1 ERBB3 AC093248.1 TMEM41B PTHLH POC5 LIF-AS1 AC073486.1 TBKBP1 SLC24A1 TCERG1 STIL ENSG00000279859 AC087623.3 EHHADH
NBPF12 MKLN1 GPHRA TSLIG3B BUD13-DT TMEM69 LCMT1 ENSG00000249540 TFE3 LHX6 S100A1 ENSG00000236677 LOC100422399 SYCE1L PPP1R9B ENSG00000225640 MAP4K5 SS18L1 POF1B TSC22D1 RNU6-684P RNU6-874P SOX12 ANKRD20A3P SPATA7
SNRK FA2H BCL7C ENSG00000259788 DDX25 DNAJC4 ALG1L9P WHRN MCM2 TNFRSF10A-DT AC020978.4 FBLIM1 RPL18P11 LOC105377261 AC133919.1 ARMC12 DNAJB9 MIR193A APPBP2 AC078929.1 APAF1 LIMD2 AMZ2 KLF10 AC090912.1
RN7SL36P FSBP KIF14 AC091045.1 SFTA3 VPS13B-DT AC025437.5 LOC117779438 SMUG1 GDE1 CTBS AC097358.2 KSR2 C2orf92 NDUFB5 HAUS5-DT RN7SL813P MRPS23 AC087477.5 SPAG17 AP001341.1 IL17RA KBTBD3 GEMIN7 AP003500.1
